microRNA set: SESN3
Species: Homo sapiens
Database: miEAA, miRTarBase mature

microRNAs (125):
- hsa-let-7f-2-3p
- hsa-miR-106a-3p
- hsa-miR-106a-5p
- hsa-miR-106b-5p
- hsa-miR-1185-1-3p
- hsa-miR-1185-2-3p
- hsa-miR-1243
- hsa-miR-1245b-3p
- hsa-miR-1249-5p
- hsa-miR-1279
- hsa-miR-129-5p
- hsa-miR-133a-3p
- hsa-miR-133b
- hsa-miR-143-5p
- hsa-miR-148a-3p
- hsa-miR-148b-3p
- hsa-miR-152-3p
- hsa-miR-17-5p
- hsa-miR-19a-3p
- hsa-miR-19b-3p
- hsa-miR-202-5p
- hsa-miR-205-3p
- hsa-miR-2053
- hsa-miR-20a-5p
- hsa-miR-20b-5p
- hsa-miR-218-2-3p
- hsa-miR-219a-1-3p
- hsa-miR-219a-2-3p
- hsa-miR-219b-3p
- hsa-miR-223-3p
- hsa-miR-25-3p
- hsa-miR-3143
- hsa-miR-3148
- hsa-miR-3152-3p
- hsa-miR-3153
- hsa-miR-3159
- hsa-miR-32-5p
- hsa-miR-323a-3p
- hsa-miR-335-5p
- hsa-miR-337-3p
- hsa-miR-33a-3p
- hsa-miR-3613-3p
- hsa-miR-3616-3p
- hsa-miR-363-3p
- hsa-miR-3654
- hsa-miR-3657
- hsa-miR-367-3p
- hsa-miR-3680-3p
- hsa-miR-3680-5p
- hsa-miR-3685
- hsa-miR-374a-5p
- hsa-miR-374b-5p
- hsa-miR-374c-5p
- hsa-miR-384
- hsa-miR-3927-5p
- hsa-miR-3942-3p
- hsa-miR-409-3p
- hsa-miR-4276
- hsa-miR-431-5p
- hsa-miR-4317
- hsa-miR-4436b-5p
- hsa-miR-4491
- hsa-miR-4503
- hsa-miR-450b-5p
- hsa-miR-4519
- hsa-miR-4657
- hsa-miR-4669
- hsa-miR-4672
- hsa-miR-4697-3p
- hsa-miR-4712-3p
- hsa-miR-4716-3p
- hsa-miR-4761-3p
- hsa-miR-496
- hsa-miR-507
- hsa-miR-5100
- hsa-miR-511-5p
- hsa-miR-513b-3p
- hsa-miR-5190
- hsa-miR-5191
- hsa-miR-519a-3p
- hsa-miR-519b-3p
- hsa-miR-519c-3p
- hsa-miR-519d-3p
- hsa-miR-526b-3p
- hsa-miR-539-5p
- hsa-miR-548az-5p
- hsa-miR-548e-5p
- hsa-miR-548t-5p
- hsa-miR-557
- hsa-miR-5587-5p
- hsa-miR-5589-3p
- hsa-miR-561-3p
- hsa-miR-561-5p
- hsa-miR-569
- hsa-miR-576-3p
- hsa-miR-581
- hsa-miR-584-5p
- hsa-miR-590-3p
- hsa-miR-592
- hsa-miR-606
- hsa-miR-622
- hsa-miR-625-5p
- hsa-miR-6504-3p
- hsa-miR-6509-3p
- hsa-miR-651-3p
- hsa-miR-6515-5p
- hsa-miR-6516-3p
- hsa-miR-655-3p
- hsa-miR-6733-5p
- hsa-miR-6739-5p
- hsa-miR-6768-5p
- hsa-miR-6792-5p
- hsa-miR-6794-5p
- hsa-miR-6797-5p
- hsa-miR-6798-5p
- hsa-miR-6801-5p
- hsa-miR-6830-5p
- hsa-miR-6856-3p
- hsa-miR-6869-5p
- hsa-miR-758-5p
- hsa-miR-7847-3p
- hsa-miR-8068
- hsa-miR-92a-3p
- hsa-miR-92b-3p
- hsa-miR-93-5p
